Organism: Rattus norvegicus
Source: Gene Ontology annotations
Aspect: biological process
Evidence codes: ISS sequence or structural similarity

Genes annotated directly (1):
- Atpsckmt (ATP synthase c subunit lysine N-methyltransferase): involved in, ISS

GO term: positive regulation of proton-transporting ATP synthase activity, rotational mechanism
Any process that activates or increases the frequency, rate or extent of proton-transporting ATP synthase activity, rotational mechanism.
Identifier: GO:1905273
Synonyms: positive regulation of H+-transporting ATP synthase activity; positive regulation of hydrogen ion translocating F-type ATPase activity; positive regulation of hydrogen ion transporting ATP synthase activity, rotational mechanism; positive regulation of hydrogen ion transporting two-sector ATPase activity; up regulation of H+-transporting ATP synthase activity; up regulation of hydrogen ion translocating F-type ATPase activity
Parent terms: is a positive regulation of ligase activity; is a positive regulation of cation channel activity
